purine deoxyribonucleoside triphosphate catabolic process
Bos taurus, Gene Ontology annotations

The chemical reactions and pathways resulting in the breakdown of purine deoxyribonucleoside triphosphate, a compound consisting of a purine base linked to a deoxyribose sugar esterified with triphosphate on the sugar.

Identifier: GO:0009217
Synonyms: purine deoxyribonucleoside triphosphate breakdown; purine deoxyribonucleoside triphosphate catabolism; purine deoxyribonucleoside triphosphate degradation
Parent terms: is a purine nucleoside triphosphate catabolic process; is a purine deoxyribonucleoside triphosphate metabolic process
Child terms with annotated genes: dGTP catabolic process (1); dITP catabolic process (1); dATP catabolic process (1)
Aspect: biological process
Evidence codes: IEA electronic annotation

Genes annotated directly (1):
- NUDT15 (nudix hydrolase 15): involved in, IEA

Further genes annotated to more specific terms (2):
NUDT16, SAMHD1
